Plasminogen (PLG)
Therapeutic Target Database, successful target

Gene: PLG
Synonyms: Plasmin
Class: Peptidase
EC number: EC 3.4.21.7
Function: In ovulation, weakens the walls of the Graafian follicle. It activates the urokinase-type plasminogen activator, collagenases and several complement zymogens, such as C1 and C5. Cleavage of fibronectin and laminin leads to cell detachment and apoptosis. Also cleaves fibrin, thrombospondin and von Willebrand factor. Its role in tissue remodeling and tumor invasion may be modulated by CSPG4. Binds to cells. Plasmin dissolves the fibrin of blood clots and acts as a proteolytic factor in a variety of other processes including embryonic development, tissue remodeling, tumor invasion, and inflammation.

Drugs by highest clinical status
Approved: Ranolazine (modulator); Streptokinase (activator); Tranexamic Acid (inhibitor); Alteplase (activator); Tenecteplase (activator); Anistreplase (activator); Reteplase (activator); Aminocaproic Acid (inhibitor)
Phase 3: Desmoteplase (activator); MELAGATRAN (inhibitor)
Phase 2/3: Plasminogen (modulator)
Phase 2: Troplasminogen alfa (modulator); BIIB131; RetinoStat (modulator)
Clinical trial: bis-triazole derivative 10 (inhibitor)
Investigative: SMTP-0 (modulator); 1-(2-Oxo-2-p-tolyl-ethyl)-1H-indole-2,3-dione (inhibitor); M5 (activator); XP-21510 (inhibitor); Textilinin (inhibitor); Bicine (inhibitor); N-(4-Chloro-7-p-tolyl-isoquinolin-1-yl)-guanidine (inhibitor); 1-guanidino-7-isoquinolinesulphonamide (inhibitor); 1-(3,3-Dimethyl-2-oxo-butyl)-1H-indole-2,3-dione (inhibitor); 1-guanidino-N-phenyl-7-isoquinolinesulphonamide (inhibitor); 2-(2-Hydroxy-phenyl)-1H-indole-5-carboxamidine (inhibitor); Grassystatin a (inhibitor)
